GO term: late endosome to vacuole transport
Species: Caenorhabditis elegans
Database: Gene Ontology annotations
Description: The directed movement of substances from late endosomes to the vacuole. In yeast, after transport to the prevacuolar compartment, endocytic content is delivered to the late endosome and on to the vacuole. This pathway is analogous to endosome to lysosome transport.
Identifier: GO:0045324
Parent terms: is a vacuolar transport; is a vesicle-mediated transport
Child terms with annotated genes: late endosome to vacuole transport via multivesicular body sorting pathway (11)
Aspect: biological process
Evidence codes: IBA biological aspect of ancestor; IEA electronic annotation

Genes annotated directly (1):
- vps-15 (non-specific serine/threonine protein kinase): involved in, IEA; IBA

Genes annotated directly: involved in, IBA (5):
- C01A2.4 (Charged multivesicular body protein 2b)
- vps-24 (Charged multivesicular body protein 3)
- bec-1 (Beclin homolog)
- did-2 (Charged multivesicular body protein 1b)
- vps-2 (Charged multivesicular body protein 2a)

Further genes annotated to more specific terms (11):
chmp-7, ego-2, R12C12.5, stam-1, vps-20, vps-22, vps-25, vps-28, vps-32.1, vps-36, vps-60
